Gene set: PMC9279158-41588 2022 1100 MOESM3 ESM.xlsx-Supplementary Table 4-Leach BRAF-UP BRAF
Species: Homo sapiens
Database: Enrichr library Rummagene kinases
Study: PMC9279158
Set type: gene sets mined from supplementary tables of open-access papers
Resource: https://rummagene.com/

Genes (34):
ITGB4 RNF183 BTC ANXA3 PLCD3 CEMIP PRRG4 EPHA2 PRSS22 PLEK2 S100A6 GJB5 S100A16 CYSRT1 KRT7 PGAP1 LPCAT4 RASAL1 PDX1 S100A14 LAMC2 MARCKSL1 RANBP17 LAMA3 TRIM29
PCSK9 MFSD2A ETV4 SLC4A11 SAMD5 PHLDA2 VILL SCEL MACC1
